# pharynx

Organism: Homo sapiens
Source: TISSUES (Jensen lab), knowledge channel; confidence from 1 to 5
Aspect: BrendaTissueOBO

The part of the vertebrate alimentary canal between the cavity of the mouth and the esophagus. The pharynx of Nematodes is an efficient pump and forces food into the intestines.

Genes annotated directly: confidence 4, UniProtKB-RC (4):
FBXO30, SNTN, CFAP45, NEK2

Identifier: BTO:0001049
Parent terms: part of alimentary canal; part of mouth
Child terms with annotated genes: nasopharynx (4)
